Organism: Rattus norvegicus
Source: miEAA, MNDR precursor

microRNAs (8):
- rno-mir-122
- rno-mir-134
- rno-mir-155
- rno-mir-210
- rno-mir-298
- rno-mir-34b
- rno-mir-450a
- rno-mir-98

microRNA set: Seizures
